Gene list: ribosomal small subunit biogenesis
Species: Danio rerio
Database: FishEnrichr library Phenotype GeneRIF Predicted zscore
Set type: genes predicted for the term from their co-expression with genes already linked to it

Genes (105):
etv4 prps1a sp1 cdt1 sec13 esco2 hes3 rarab hspb1 elavl1a ddx27 cdc6 smarca4a selenoh panx1a rac1a kri1 smyd5 nog1 fbl sfrp1a nop10 smad5 nusap1 hells
ezh2 cdc25b cdk2 bms1 med27 vrtn snai1a vgll4l her5 mapk14a snu13b nxt2 unga alcamb mych polr1c sall4 cyp26a1 uhrf1 leo1 ruvbl2 ddx39ab sae1 pou5f3 polr1d
gdf3 snw1 vox ror2 ybx1 ssrp1a dhx16 prmt6 arf1 her7 ncaph gspt1l dtl nipblb hdac1 tdgf1 dvl2 sox3 foxi1 gar1 id1 pes1 aspm stm cnot8
rbmx bmp2b hcfc1a ajuba cdx4 apela slc43a1a asb11 aurka ttk pnn metap2b ruvbl1 fzd7b actl6a smo ryk ccnd1 prim1 tbx16 wdr43 pwp2h dkc1 nucleolin wdr36
nom1 tp53 ctcf brd2a gpc4
